endosome membrane
Homo sapiens, miEAA, miRPathDB GO Cellular component mature

microRNAs (24):
- hsa-miR-124-3p
- hsa-miR-1299
- hsa-miR-130a-3p
- hsa-miR-130b-3p
- hsa-miR-148a-3p
- hsa-miR-152-3p
- hsa-miR-1537-3p
- hsa-miR-15a-5p
- hsa-miR-15b-5p
- hsa-miR-195-5p
- hsa-miR-19a-3p
- hsa-miR-19b-3p
- hsa-miR-301a-3p
- hsa-miR-301b-3p
- hsa-miR-3666
- hsa-miR-378a-3p
- hsa-miR-3978
- hsa-miR-4295
- hsa-miR-454-3p
- hsa-miR-519a-3p
- hsa-miR-519b-3p
- hsa-miR-519c-3p
- hsa-miR-6825-5p
- hsa-miR-7704
